microRNA set: Delta-tocotrienol
Species: Homo sapiens
Database: miEAA, SM2miR mature

microRNAs (1):
hsa-miR-34a-5p
